MEIS1
Homo sapiens, Harmonizome dataset JASPAR Predicted Human Transcription Factor Targets 2025

Meis homeobox 1. Homeobox genes, of which the most well-characterized category is represented by the HOX genes, play a crucial role in normal development. In addition, several homeoproteins are involved in neoplasia. This gene encodes a homeobox protein belonging to the TALE ('three amino acid loop extension') family of homeodomain-containing proteins. [provided by RefSeq, Jul 2008] (NCBI Entrez Gene Database, 4211)

Link: https://ncbi.nlm.nih.gov/gene/4211
Set type: transcription factor
Association: target gene-transcription factor associations predicted using known transcription factor binding site motifs
Measurement: association by computational motif search

Genes (2500):
TNFRSF8, TPRX1, H4C15, PRR20E, SLC39A13-AS1, CRLF2, H3C7, TLCD3B, MTO1, CD160, CGAS, MC5R, OR8K3, RNASE9, HTR1F, RB1CC1, NUDT13, PKD1L2, GCNT2, CYP3A7-CYP3A51P, UGT2B28, TRIM15, CST8, SPNS1, GALNTL5,
ZNF585A, IL17F, EXOSC8, SOCS4, ATAT1, OR4K14, ZNF546, DUS2, PRR23D2, CHGA, TMPRSS11F, TTC1, CTAGE8, RIMBP2, DRC2, PRAMEF1, PRAMEF2, UGT2B10, IRGM, EXOC6, CLDN10, TENT2, TTR, OR4Q3, TMLHE,
TM6SF1, ADH7, SCN3A, ZNF430, MPZ, AKAP17A, PNKD, PRAMEF26, PCDHA4, MLST8, SLC9A9, GDI2, EIF4EBP1, CLDN23, MED21, TMPRSS11A, ZDHHC11, SPATS2L, ZNF547, TMEM98, GABRA2, DIO2, OR10G7, C1D, SPATA31G1,
BUB1B-PAK6, CHD1L, BRIP1, MCTS1, BPY2B, BPY2, PTRH2, OR8K5, GLYAT, SSU72L6, MOCS2, TMIGD3, TMEM71, ING3, PCNX4, KRTAP9-1, EGR3, KRTAP13-3, KLRF1, OR8U1, PRSS58, SPDYE8, TRAPPC3L, MSANTD3-TMEFF1, COQ10A,
OR51A2, TRIM50, FKBP6, PCDHB7, RNASE3, RPL36, DCN, AMELX, UGT2A1, UTS2, PRKD1, SLC26A7, CA1, RHAG, NBPF19, IL9R, ZIM3, DLC1, XPOT, EIF2S3B, OR6C65, CCR6, POLR1B, PPP1R15A, ST3GAL4,
ZSCAN16, F9, CAPZA2, EYS, ERVV-1, PCDHB5, GUCA1ANB-GUCA1A, NAT8, MAGEB3, ASIC5, PTPRB, OR2B6, TECRL, CR2, HLA-G, RGL4, NSUN6, ARL5B, LRRC30, TRIM49D2, TMEM94, CABS1, NAPG, GBP7, IFNA16,
SPANXA2, PRAMEF7, GLRX5, CDC73, OR52E1, CDH19, IL9, IMPG1, NEUROD6, CD163L1, H2BC4, GPR141, LAIR2, TAS2R42, CD1E, PEX11G, OR2AE1, FUNDC2, OR9H1, OR2L13, MYOCOS, MBNL2, SDHAF1, COX16, SNX24,
MRPS30, OPN1MW3, RANGRF, CHMP7, OR7G3, KLHL8, TOX4, SF3B2, TAS2R39, BDH1, FABP5, SOD1, SPATA17, HLA-DQB2, GYPE, RNASE1, RNF138, OR5K3, PGLYRP2, TCTN2, TRIM74, OR6C74, G6PC1, SPINT4, TMEM207,
DRICH1, OR8J2, PNLIP, ALDH8A1, TOM1L1, RNF7, GIMD1, OR6Y1, WFDC11, PTPRC, CTXN3, RBAK-RBAKDN, LRRC31, BCHE, SCGB1D1, HADH, SPAG6, P2RY12, CFAP97D2, SCG2, LONP2, ARL4D, CCRL2, GAPT, CHRNB3,
DOP1A, ZFP37, OR2T5, MIURF, BPIFA3, PLN, OR10V1, GREM2, RPL11, IAPP, FMO3, TMEM178A, ERVV-2, ZDHHC22, ELMOD3, OR9I1, TCEANC2, HMGCL, OR5F1, SIGLEC16, CASD1, UGT2B15, OR8U3, TAFA4, METAP2,
OR52R1, TMEM81, STOML3, POLR2D, MLANA, OR51A4, ACSL5, ZSCAN9, PRPSAP2, LSM6, PRPS1L1, COBLL1, ADH1A, MOGAT1, DPPA2, ZNF765, PDHA2, LRRTM3, FBXO38, TUT1, SPX, SPINT1, ZNF114, SNTG1, OR11H12,
HTR1E, HYAL4, SNTN, ZNF618, AKR1B10, EPYC, CABCOCO1, VSTM1, ABHD5, CD84, SMIM23, SUCO, MRPL37, RPGRIP1, RNF114, OR2K2, SUV39H1, PRDM7, PROC, TMSB15C, INSYN2B, OR11H1, ADAM21, SYNJ2BP, SYNJ2BP-COX16,
REG4, THG1L, TAAR1, NFKB2, LGSN, MDH1B, FASTKD2, EXO5, RBL1, SPANXB1, PLEKHA3, SPANXN1, SOAT2, FBF1, OR12D3, SLC5A12, IFNA21, KRTAP19-3, ARMCX5-GPRASP2, YAE1, RBMS3, TRIM43, PIBF1, OR8G1, CA13,
ICE1, OR10H4, CXCR1, P2RY10, PNLIPRP3, UBE2E3, NPEPPS, OR10K1, TEX28, TKTL1, KRT28, ULBP2, ARMH3, PCDHB16, PRPF38B, APOL3, IDO2, SPTA1, MBD3L2B, MED30, CD28, COL17A1, DEFB109B, LYZL4, METAP1,
RCN1, CLIC2, PSMA6, GP2, AKR1C1, CTAGE15, CASP5, COMMD3-BMI1, HINT3, OR2G3, RNASE7, NOL6, LGALS1, RYBP, FCRL4, KRTAP2-3, ANKUB1, OR4D9, LIPN, AREG, HSFY2, KRTAP4-1, ASDURF, MED6, FXN,
ZEB1, ZNF24, IFNG, SMLR1, PRH2, IL36R, C1QTNF3, PADI4, CES5A, OR6A2, GALNT15, SNX11, TCEAL6, MBOAT4, ZNF705A, OR2T4, SLC25A52, C1QTNF1, KLRK1, CER1, DCAF11, POU2AF2, RASL12, GJE1, WNT16,
FZD6, PELI1, CLIC5, PREPL, ARHGAP29, ESM1, OR8G3, PLCB1, TMEM45A, A4GNT, SLC38A1, KLHL38, IFNW1, EPX, ADGRL2, DUXB, EFCAB3, TRAK2, CYP2C8, RRAGB, FCRLB, SSU72L5, CLRN3, SNX12, DSCAM,
GPAT2, RGS21, SSU72L3, HNRNPCL4, KLHL15, FASTKD3, OR14K1, CANT1, ZNF234, IFNA2, SERPINA9, SLC16A7, FAM181A, EDAR, WFDC10A, OR13C3, ISLR, TMPRSS15, ASB11, DEFB105A, WHAMM, CDH9, LIPI, SERPINA2, TMPRSS2,
OR52A1, CHRFAM7A, DDX53, PCDHGA5, KRTAP13-4, AIG1, OR52D1, ABCA13, NTMT2, STX3, SLC28A3, MIPEP, KRTAP4-8, EIF3C, FKBPL, HLA-DQA2, IARS1, OR8G5, NGDN, FRRS1, OR2B8, TASL, H2AC1, ZNF366, ADH1B,
VPS4A, P4HA3, DKK2, RETREG2, OPN5, CACNA1C, MECR, PLPP6, MYOT, ITPRIPL1, ZC3HC1, ACR, KRTAP6-1, OR6B1, DEFA1, OXSM, DGKB, CYP4X1, DCLK2, GCLC, LRRC37A3, ANTXR2, GYG2, SLC25A21, ABCB4,
RAB27B, PPAN-P2RY11, SENP8, SEC61A1, AGPAT5, FAM90A10, FAM90A19, UBAP1L, USP17L2, USP17L7, ALG1L2, FUT5, NPHP1, CHAF1A, CLCA2, LIMS3, PDE6D, MRPS14, ZNF705D, RESP18, TPD52L1, LSMEM1, PP2D1, SLC10A5, KYAT1,
OR10C1, RSL24D1, RORA, DUSP28, CYTIP, LACC1, PCDHA6, NNT, OR2M5, SLU7, CHMP4C, ACTL8, DEFB131B, SPATA21, APBB1IP, TRPC1, GPATCH2, OR11G2, FMC1-LUC7L2, RFC5, USP7, TMPRSS7, OR1R1, CD163, FCRL5,
CXXC4, RYR1, GTPBP10, CASP8, HOXA2, OR5M11, FBN2, PTHLH, RNASE12, GPR15, POLG2, OR4K17, ZDHHC4, ZNF500, HSD11B1, CR1L, CCDC39, LAMTOR3, MMP12, CPB2, ANXA10, EVI2A, GLRA3, APOBEC1, SLCO1B1,
HPGDS, CCNB1IP1, NUDT19, OR11H7, IL33, SLC25A46, CAPN2, MSR1, TRIM63, ENTREP1, LILRA1, KLK2, SGK3, LY6S-AS1, GAPDHS, IFNA7, TAL2, IFIT1B, TRIM64C, SMIM20, SH3TC2, ZNF419, ZNF776, TCF7L2, CLEC2D,
OR13D1, COX7A2L, SMIM10, ACSM2B, ISY1-RAB43, RPL34, CDH12, PRAMEF14, PRAMEF13, OR6C3, ADGRB1, TBPL1, SEMG1, CPLANE1, YY2, THBS2, CMC4, AGTR1, PM20D2, CFI, PRPH2, FOXN3, GHRH, SLC22A24, PRAMEF12,
COG4, C1S, ERGIC2, TCAF1, USP17L8, MRPL48, KRTAP19-1, GPR87, SPSB4, SPINK1, NOTCH2, RASGRP3, SEPSECS, RASL10B, SPDYE3, SPDYE13, OR8H1, ZNF479, FAM153A, ZBTB33, SGCA, CARD6, KCTD3, ACTL7A, OR1S1,
ZNF215, OR2T3, COL19A1, DEFB116, IFNB1, C1QTNF9B, VDAC3, BRPF3, FAM240B, DHX36, ARHGEF9, OR4F29, OR4F21, OR4F16, MRPL47, SMUG1, ACE2, SLC2A3, CXCL12, GIPC3, ELP5, RAP1B, LRP12, VSIG1, CLDN14,
POLR3G, OR13F1, NXPE1, ECSIT, VN1R5, THUMPD2, PRL, SPESP1, ZNF251, FOS, SLC25A38, FRMD7, DEFB126, PANX3, RANBP6, PABPC3, OR6C76, MS4A5, SCML4, XAGE2, OR5AL1, COL28A1, CWC27, ITPRID2, SCYL2,
FIBIN, NTNG2, MROH2B, GSTA3, OR2L3, ASCC3, OR5M10, VCX2, PPP1R1B, CAMK4, MAGED2, PSMC1, COX7B2, FABP12, ZKSCAN2, RBM11, GAL3ST4, SPATA7, TBC1D3I, ZFHX3, NEK7, KRTAP29-1, AGR2, UBR1, SPANXN4,
SLC10A2, DDI2, CEP290, OR8H2, ARL17B, MYH8, RGS18, MAT2B, OR4C6, NR5A2, GPSM2, TNFAIP6, PCYT1B, JAGN1, EYA4, DEFB103B, CLDN8, MOK, FPGT-TNNI3K, SMC6, ZDHHC1, CSTA, ZNF623, WASHC3, MLC1,
RPS26, OR2L8, ITGBL1, ANKRD66, FEZ2, CALN1, ZBTB5, NMS, COQ9, CIAPIN1, CYP27A1, CFAP144, AMER2, NAV1, DNAI1, BRS3, REG1B, IFNA5, KIAA0513, ARRDC4, OPALIN, TELO2, OR10X1, ABCC10, GLYATL2,
ATXN7, FMO5, CNTLN, HTN1, NME9, PPIAL4E, NLE1, DEFB134, ALPG, OR5D16, THRSP, ESR2, GPT2, TRHDE, NACA2, FASLG, ATP6V1G3, MRPS11, MRPL46, EXTL3, OR2J2, CYP3A43, OLAH, OOSP2, CTRC,
INSIG2, TXNDC8, PXYLP1, SLC6A4, BLK, PHC1, SHQ1, PDHX, SLC48A1, DEPDC4, KRT79, TMEM38B, ARPC3, ERCC1, ARFIP1, BPNT1, GPR119, TIMP4, CFAP73, P2RX7, AICDA, CLVS1, NUP58, OCIAD1, P2RY14,
KRTAP10-12, FYCO1, ASCL4, LGMN, SPDYE2B, SPDYE1, SPDYE2, LRRC28, PGK2, DYNLL2, PDPK1, SP8, RERG, TMED10, OR4L1, OGT, DEFB121, EPB41L5, DEFA1B, DEFA3, RPS6KA1, BMX, SAC3D1, PTPMT1, CFTR,
IPO11, FOXD3, RBM7, OR4S2, LMOD3, KBTBD13, GNRH1, NBPF4, RAB3C, RDH8, STAMBP, RNLS, ANKRD55, NIM1K, COL13A1, DCTN3, MSTN, ARHGEF18, TRPC6, ANKS4B, GRAMD1B, CSTL1, LY6G6F, LY6G6F-LY6G6D, OR2T10,
RAB33B, ARHGAP18, CAMKMT, GEN1, TAS2R7, NIT2, SERF1A, SERF1B, APOL4, CCKAR, CNTN2, SRMS, RPL4, NPIPA5, MSI2, CYP2A13, SLC18A2, DUSP21, PABIR1, TJAP1, CP, DOC2A, AMPD1, SLC25A15, CRLS1,
ARSL, COPS5, MMRN1, IL1RAPL1, PNOC, LINC02268, OR10S1, BATF, NCOA4, FAM178B, GPX2, VEGFD, COL4A2, XCR1, OR5A2, QSOX1, SNRNP35, DEFB1, CDKL4, CEP128, LINGO4, XCL2, PMPCB, ACOT2, TGFBR1,
PRDX5, OR10J1, CSNK2A3, TOR3A, PCP4L1, FGF7, PRRG4, MSANTD5, AP1M1, HLA-A, ABCA6, CEACAM1, PCDHA3, CPE, CFB, SRI, GDAP1L1, CLDN25, GPR6, MACC1, LANCL2, ZNF559, CFH, MAGEB10, EIF5AL1,
ASCC1, PADI1, ZBTB17, TBC1D19, NRBF2, NDRG1, LYRM9, C2CD5, KCTD15, SRP72, FSHR, VRK1, HOMER2, RAMAC, CBLN2, TNFSF18, MYH1, CRB1, ACSS3, PRSS23, UGT2B11, SYNPO2, CPA6, IGSF1, PRAMEF8,
CHMP2B, ITGAV, OR2A12, RPS27A, BDKRB1, PIK3CA, LGALS14, SYT12, RSBN1L, IPCEF1, FIRRM, ADH6, SLC25A43, LPL, MPP2, IFRD1, OR2I1, EMID1, TPSAB1, SPRY3, RBM22, SPATA9, HOXD11, LRR1, IFNK,
GABRR3, CYB5R4, ZNF519, RNF133, GRAMD2B, LHFPL2, PCDH18, IL36RN, MPG, ZNF485, TMEM156, KLHL36, KIF20B, SLN, SEH1L, OR5I1, TMEM59, SLC5A5, CCDC171, CELA2A, ZNF100, TMEM252, MDFIC2, CCDC172, OR2T33,
CCDC70, DMD, AFF1, OR10G6, OR4K2, PAFAH2, NHLRC1, GALT, HPX, KRTAP4-5, CLCA4, CAPN7, IGSF5, RBPJ, POLR2J3, DEFB131A, OR1B1, FPR3, RFC3, TM4SF5, FAM167A, PSKH2, PATE2, RTTN, P2RX5,
ZNF300, OR4A5, TSLP, PTGDR2, OR4P4, GNG2, ERI1, TBC1D31, SLC27A2, PSMD10, ATG4A, CDH6, CLEC1B, FAM3D, LGALS8, CCNY, PRPF38A, OR5AR1, RHOJ, KRTAP5-11, KMT2E, CAMSAP2, CNNM1, OR13G1, MORC1,
FABP1, SEMA3E, CRYM, TECTB, ATP1B3, LPA, WWOX, TGFB2, PMM2, PGAP1, MAFF, ZFYVE1, ZNF713, SLC16A12, SP2, ATP6V1E1, CFHR5, KRTAP21-1, OR13A1, OR4X1, CDH18, TMEM52B, FRMD6, PTP4A1, OR56A1,
KCTD6, TTLL7, PLAAT1, OR4C16, SPTLC3, IFNA13, RBM33-DT, PAGE2B, OTP, WNT1, OR4C45, SFTPD, CFAP100, OR51G2, SBDS, HSFY1, ANAPC16, ST6GALNAC5, DDX46, BAAT, NSUN3, FAM227B, SNIP1, KRTAP22-1, OR1Q1,
PSMD6, KLHDC7A, PIKFYVE, OR6C70, OR52B2, RIT2, SLC18A1, NOXRED1, B3GALT2, UHMK1, ITM2B, PARM1, KRTAP3-2, CCR5AS, ZNF197, KIN, TNKS2, SLC9A1, TOP2A, PDE6C, PLSCR2, PDCD1LG2, OR2B11, IFNA10, NUGGC,
BPIFA2, ZNF559-ZNF177, SARS1, STAMBPL1, SLC22A8, PPFIBP1, MRPL43, HSPBAP1, ICOS, IMPG2, PLIN2, SDF2L1, ANKRD6, GOLGA6C, CEACAM21, OR14L1, AK5, OARD1, LRP10, ENPP5, FAM120AOS, SGMS2, TMEM218, TREM1, RNASE6,
KIF5C, ATXN1L, RAMACL, OR51E2, OR51C1, ATP11C, GPR34, IFNA4, NTM, MBD3L4, MOG, CD300LD, DAB2, VCPKMT, NCF2, RNF212B, TET1, SRARP, DEFB107B, MAMDC2, COX7A2, SLC22A9, NRXN1, PLEKHG7, OVCH2,
OR8D2, HMGB1, ENTPD3, CCL15, TTF2, CASP1, CNEP1R1, MALRD1, PLEKHM2, CLEC1A, PPDPFL, PCDHB11, ENAM, OR14A16, GGA2, ACAP1, ATF7IP2, SEMG2, CD44, FPR1, CAPNS2, ERCC5, ITLN1, BTG4, HEMK2,
ZNG1F, TEKT5, PCDHB4, GBP5, AARS2, VPS72, IFNA8, GIMAP2, MED12, TRIM43B, IRF2-DT, NDUFB5, GPR22, CYLC2, KERA, ATP2C1, TRIP4, PCLAF, EXOC1, WDR45, SLC35C1, GLRB, SFI1, PLPPR2, LGI1,
SPATA16, PRKAR2B, MTNR1B, IREB2, OR6C6, KRTAP20-2, REXO5, SULT1E1, ZBTB10, VNN2, TSPAN19, PHOX2B, ITGAX, UBTFL1, DNM1L, CNTNAP4, AKR1C8, OR5W2, GSDMB, KLHL6, ECM1, PHYHD1, IL22RA2, FNDC7, PAFAH1B1,
GALNTL6, MYADML2, KLK14, KANSL1, ZNF208, TATDN3, SMC3, BBS12, KIAA0319, DTNA, CCDC190, ASB9, MIEN1, CRTAM, NSRP1, WDR11, ELOF1, GTPBP2, LCE4A, LRRC43, PARP11, PDSS2, KIF14, EIF4G2, RHOBTB1,
PLGLB1, CABLES1, VEPH1, RELL1, DYNLT3, LGALS12, GPR52, SLC9A7, GEMIN7, GLIPR1L1, CLCA1, GK2, NAP1L2, PRNP, UGT2B7, DDX56, KCNT2, MAGEC3, VCX3A, LRRC63, CIMIP1, NDST4, PRAMEF11, RTL3, MEIOB,
ZNF83, MRPL40, PIK3CG, MGAT4C, OR51L1, GABRA1, ZNF596, OR1L8, PAPOLG, IL21, USP43, DCTN4, NPIPB9, TYRP1, LMOD2, HOXA10, HOXA10-HOXA9, TENM3, STRADB, KLRC3, JCHAIN, KYNU, MPP7, AMBRA1, HTR3D,
TAF5, TEX46, HLTF, NLRP1, SLC33A1, LMAN1, TMEM140, DCK, OR4C15, KAT14, METTL14, DIRAS3, ST8SIA4, ADORA2A, OR5P2, MAPK6, SCN10A, DDHD2, HLA-B, FMNL2, FRMD5, CCDC192, NDUFAB1, GKN2, EMCN,
MRFAP1L2, RPS8, PDE8B, ZNF615, ASCL3, CYP7A1, ZNF674, OMD, ABCB11, TRIM64, CRIPTO3, MAP2K6, DUSP22, MAGEB1, MRLN, HSPB9, AASDHPPT, NREP, LPXN, SLFNL1, KRTAP25-1, SLC35A3, RGS5, C1QB, JAM2,
APOL6, MRS2, MYADM, KRT16, IFNA6, ZNF124, BCAT2, LRRC10, TIMD4, TSHB, OR8B8, TOR1AIP1, SRRM5, TNFRSF13B, BZW1, SULF1, SORBS2, GCNT3, EGFL6, SLC5A4, KLB, PPP1R36, SPACA4, FGD6, CLEC7A,
CD48, GPR107, ZCCHC18, APCS, OR13C4, A1BG, SEC24B, DTX4, MYT1L, EXTL2, SLC30A7, CLCN4, ZNF835, IL3RA, RNASE11, SPTBN4, ZBED1, DHRSX, DCHS1, CABLES2, MUC1, SELPLG, OR5H2, TAB3, HIF1AN,
POU2F3, GPR32, LCE7A, IMPDH2, AIMP1, CSE1L, OR52E6, TTC29, GTSF1, EHBP1, SERPINB10, SNRPN, PRR16, SEMA4C, ZUP1, OR10AD1, GPR55, EXOSC5, UQCRQ, RNASEL, GNPDA1, BEST4, PCM1, AFTPH, ZNF710,
PSMD8, WDR20, HSP90AA1, NDUFC2, ZFAND2B, FGF1, PLSCR5, NAV2, DCX, MMP7, GLMN, CDC14A, OR10Z1, RAB43, F5, TNFSF15, FAM91A1, TAFA3, SLC13A1, TNKS, OSTN, DHRS9, SSU72L1, SSU72L4, FAM110A,
ASB5, ZNF229, FBXL5, ZBED11, DDX20, TEX261, CNOT1, BANP, IBSP, DUSP19, CCDC54, STX7, L3MBTL3, SSU72L2, DYNLT5, DDB1, STXBP5, DNTT, LTBP1, ADPRH, RBIS, OR2L2, TADA2B, DMTF1, EXOG,
HTN3, ZNF682, CD200R1L, CRADD, ABI1, CLEC4G, SLC6A16, RECK, TIMM9, ZCCHC13, KIAA0586, SH3BP5, REG1A, SPDYE11, SPDYE17, SPDYE12, PTPRF, ANTXRL, BPGM, TSR2, OR2T11, CCDC196, HFE, SGCZ, SMIM30,
NACA, ZNF185, DNPEP, SLC26A11, KCNU1, MLPH, PTGER1, MSH3, RPS4Y2, PLPPR3, TRIM13, MRPS21, DRC1, SCHIP1, SLC25A12, METAP1D, KIAA0232, METTL2A, ULBP3, VIM, MBIP, KRT15, C1QBP, FASN, XPA,
MRTO4, EMC1, SRFBP1, FAM236A, DNAJB6, CA5B, MTRF1, ZNF391, LILRB1, LMO7, NDUFV1, AKR1C2, RGS22, THOC6, GPM6A, TSSK4, BAZ2A, RXYLT1, CA3, OR10A3, GAST, MNAT1, NAMPT, ARL6, SLC25A45,
PRAMEF15, DNM2, ATP6V0D2, TLK1, OR5B17, TBC1D3G, DUT-AS1, SLC19A1, ZNF575, SETD4, CORO7-PAM16, CXCL5, HMOX1, HESX1, KRTAP20-1, NOX3, NMT1, DUS4L, OR2C3, GLI3, TRIM77, CDY1, OR4N5, KRTAP9-3, ANKRD42,
SCN1A, OR1A2, EMC7, OR1D5, WDR75, MTMR4, TMEM214, GGACT, USP53, MPV17, RASSF4, OR5M8, CWC15, GABRD, USO1, PDZD2, LGALS9C, KRTAP10-11, ARMCX1, SERPINE3, CDH15, SEC16B, OR4D2, TAS2R30, PMEL,
CCL5, CCDC32, RERE, OR52M1, BCS1L, SEC24A, ARMC1, IGLL1, ODF2, VEZT, IL16, MAGEB4, HNF1A, RTN4IP1, VWA3A, SCYGR6, PFKFB1, AGPS, NFE2L2, H2BC11, GUCY2F, ATPAF2, CLDN24, KRTAP22-2, OR2A42,
CALHM3, ACOD1, FER, OCSTAMP, FDFT1, SLC40A1, KRT23, PRKAB1, URI1, ATP5PB, NFKBID, SAMHD1, OR2A5, TIRAP, CLEC3B, ETDB, MGST3, SPAM1, SLC25A2, RDH12, BMPR1A, ANO3, CDC50A, GABRG2, LIPK,
PNPLA1, FBXO40, DHX40, LYZL6, FKBP2, GNGT2, GRIA4, SENP6, ADRA1B, CASP12, ACOX1, TEN1, TNK2, GADD45A, RIN2, TMC1, AMBN, OR51Q1, AADACL2, CD1D, IRGC, ACSM4, CRY2, CPED1, CPNE8,
CXXC1, RPS3, EML1, UBL4B, CRYAB, SERPINB4, OR1E2, KLKB1, CFAP221, CT45A8, CLCN3, NEK1, KIR2DL4, TMEM202, TLR1, TLR6, HEATR5B, GPATCH11, GPR3, KATNA1, DMAP1, PISD, DEUP1, FUBP3, PPP1R3A,
COQ10B, VPS50, TMEM14C, RXRA, XAGE5, SUN5, FANCG, SCRN2, SPRYD3, TTC23, REXO2, AKR1C4, PCDHGB5, RGPD1, PHF24, SCGB1D4, OR51B4, STAC3, SYN2, RAB3D, KRTAP20-4, RANBP3L, TMPRSS11B, ZNF701, PCDHA7,
FYB2, SCPPPQ1, GCSAML, CHMP1B, PRRG2, CDK2, CADPS2, GLIPR1L2, ANKRD61, TAF7, VWA2, UGT2A3, POLI, ANKRD30B, SLC6A18, PARD3, RPF2, CST2, SLX4IP, CCNG1, PINK1, CSN1S1, TSG101, INPP1, FAM135A,
GEMIN2, TVP23C-CDRT4, ZNF563, RPL15, RBL2, DEFB125, PTS, MTERF2, CLRN1, LCE6A, OR6F1, SPATA31D4, SPATA31D3, BABAM1, TBL1X, ACBD3, POSTN, SPRR2E, MGP, LALBA, PATE1, LIPH, EBF3, POLR3E, NUF2,
NEO1, GOLGA1, CYP4F2, OR4F6, MTUS2, TAFA1, RSPH14, RAB36, PSMB9, ANXA2, SIN3B, GSTA5, OR4C46, OR56B2, OR10W1, CCDC88A, LRP1B, ZHX3, PRSS51, RDH16, UFL1, BTBD8, CDH17, KRTAP5-3, KHDRBS2,
TMOD1, TLK2, AKAP13, TERB2, MTAP, CBLL1, H2BN1, NUP155, BHLHE41, SRPK2, LOC105378220, ANGPTL1, RPS10, IVD, LYG2, OR52J3, PLEKHS1, GAN, FOLR2, POGZ, ABCA10, FETUB, ZNF451, MLIP, RABIF,
UVRAG, TRMT9B, CLDN22, SMR3B, CENPC, MON1B, PLA2G4D, PCDHGA4, AP3S1, ZNF554, ZNF630, ADCY10, TLR8, PLBD2, ARSG, SLITRK6, SLC17A1, XAGE1A, ARPP21, PIAS4, PGAM5, LRRC57, DCLRE1B, AGAP4, UGT1A10,
PCDHA2, TBP, TSHZ3, ANO5, TTC12, AGXT, NPIPB6, KRT32, ACMSD, NDP, PBDC1, RAB37, TMT1A, HNRNPH2, OR4N2, TAAR9, HMG20A, KRTAP4-6, IGFL1, HAO1, AMN, QRSL1, KRTAP4-9, LOC100996750, PCDHGA7,
DEFB112, ARID5B, ABHD10, IFT43, GUK1, TRIM6-TRIM34, KLK10, OR10G2, PCARE, UNCX, DNAAF4, RAD51AP1, TMPRSS4, UBA5, GIN1, CD1C, CCNT2, OR2V2, TAS2R60, UFD1, PCDHA13, OTOL1, HMSD, USP17L3, CKAP2L,
ZNF354A, H2AC4, ANKDD1B, IL23R, PGC, SERPINA6, CDCP2, NBDY, RPS17, MFAP4, ACSM3, GMEB1, ARF1, YOD1, SPPL2C, NFIA, CDR2L, PCP2, KIF5A, TCP11, IL1A, SYNDIG1, CPLANE2, PCDHA12, SLC22A4,
CCR9, SEMA6D, RASSF7, LMNTD2, MAPK9, CSRP1, NXPE2, TAPBPL, AQP8, VILL, STK38L, ATP1A4, ZBED6, ZC3H11A, ZNF471, AADAC, DYRK1A, MRGPRX2, MOGAT3, UCHL3, P2RY6, COMMD6, ASB17, INO80B, ANGPTL3,
OR10T2, STK4, NDUFA5, SCIMP, PROX2, IFIT5, PDE12, CD4, STRA8, SPART, LINC02893, AS3MT, HMGB3, MITF, SBSPON, A2M, PPM1K, LRGUK, SMIM31, RDH5, STMN4, ITGB6, CASS4, KIR3DL2, KIR2DL3,
SLC25A48, SLC16A6, STPG3, APOA4, IFNL2, GSTM4, CD109, TMEM174, GPR65, P2RY4, CATSPERT, BTNL2, FICD, MX2, CS, TNFRSF9, ARAF, USP48, BCL7B, ANKRD20A1, G6PC2, BAZ2B, OR8S1, SAMD13, THUMPD3,
SRGAP2, LTBP4, CCDC60, ALOX15B, SLC4A5, ATP13A4, FKBP4, EXOSC7, YJU2, KRTAP1-4, BMP4, HOXB1, SYCP3, OR11H4, MAGED1, HBD, AADAT, MMP25, OR4D6, COL14A1, OR5P3, VAPB, LMBR1, ZNF417, DEFB132,
GAS2L2, TFEC, HLA-F, HPS3, COPS7A, LCA5, PRDM9, MTCL3, OR5V1, GGPS1, GTF3C6, FGB, MPV17L, NFKBIZ, BSPH1, ZNF136, CACNB3, BIRC5, YIPF4, FAM246B, PDE6G, SDR16C5, ZFP42, MCTS2, OR3A1,
ALAD, SPMIP6, OOSP4B, ANKLE1, TIMM17A, CTAGE9, CTAGE6, TRA2A, IDO1, ZNF627, KRTAP6-2, TAF11L12, SUN2, DNAL4, TCN1, PIWIL2, MYH4, FLACC1, DMBT1, RPL10L, HPS1, PCDHA9, GALNT5, COX4I1, MRGPRX4,
PYHIN1, SERPINB8, TPRX2, OR5M9, NOCT, PGAM4, HBG2, SCARA3, MOCOS, EIPR1, GANC, FAT3, KICS2, OR4D10, PCNX1, OR52E2, PAX5, MYPN, ZNF155, RADX, RETN, RAPGEF6, RTL1, EFCAB7, JPH3,
COL5A3, CYGB, MYOD1, MFF, KCNS1, GPATCH2L, SLC25A53, CHAMP1, PRAMEF6, PRAMEF4, DCLRE1A, NHLRC2, ZNF41, TAS2R9, METTL25, RIMOC1, DPP6, ACAD10, C6orf89, GRB7, VIT, SMCO3, SMARCA2, KCNIP4, SEC22B,
ZNF677, NPY4R2, FERMT1, CCL18, RBP7, TLR10, CCDC186, TCOF1, EIF4A2, CCDC83, IFT81, SDC2, KCNJ5, TAF11L2, EFCAB13, FXR1, ID3, PRR20G, TNPO1, FOXG1, ATXN7L3B, SRSF8, ANKRD33, GIMAP5, OR10H3,
SLC22A7, APOBEC3C, UBXN4, PTPRZ1, EVI5, OR6K3, TMEM154, KGD4, LEAP2, TPBG, TREH, SCOC, TMEM198, HTR2C, LYG1, CATSPERZ, SST, KLHL20, CPM, RCSD1, PCDHB10, PRAMEF10, NXPE3, KDSR-DT, UNC93A,
GTPBP1, CD300E, RADIL, EIF1, TEX101, CYLC1, ARMCX5, ZXDB, SLC22A10, PTPN2, NPR2, UFC1, UBE2L6, MCCC2, DCBLD1, TRPA1, SLC35G1, KIAA0408, OLR1, ARMH2, OR2F1, LPP, METTL17, TLN2, DEFB130A,
DEFB130B, APOD, SIDT1, RTCB, SMIM18, LRRC40, TRAPPC12, MUC16, OR4K3, NCMAP, PAX7, FLAD1, TNF, COMMD3, NGEF, SENP5, SLC38A3, APH1B, OR2M7, EPHA3, TMEM232, HADHB, PKD1L1, OR10G4, KLHL14,
ADGB, SYT16, POLR2K, PRR32, STK31, IL1R2, FLG2, DOLPP1, ANGEL2, DYNC2LI1, CUBN, SLCO1A2, BRDT, PCDHGC4, COQ7, AIRIM, ITIH4, VPS13A, IFNA17, OR5K2, TAS2R8, IFI16, SORBS3, MRAS, WDR17,
IRAG2, ZFP30, NPIPB3, NPIPB4, CUX2, MAP4K5, CST9, CCDC81, FBXL22, CAPSL, HEPH, BFAR, PARN, ACTR10, GIMAP6, WFDC9, CUTC, TCEAL2, ITGB1BP2, GOLGA6D, GOLGA6B, EFCAB10, NOTO, FKBP3, RHNO1,
FBXO34, SPINK13, POU6F2, SSR3, MYLK4, ZNF233, OR4K5, SYBU, PCED1B, SPDYC, SNTB2, DTWD1, ZDHHC2, IL10, VSIG4, ACTG2, LCE2B, PATE3, CXCL8, OR5AS1, TFG, DPY19L3, MILR1, FAM24B, CHRNA10,
PLAU, PALS2, FAM156B, UMPS, RBMXL3, PATE4, NABP1, SOX30, GOLGA6L22, GOLGA6L25, PSD4, OR5M3, OR8I2, STPG4, PMP2, LYVE1, RGS7BP, OR10A4, MYOZ2, IGIP, EEF1A1, OR1E1, DCAF7, SPANXN3, GLRX3,
SYNM, EVC2, GABRP, SMYD1, SUN3, FAM25G, PRAP1, ASAH2B, ANKRD44, MAGED4, KRTAP4-12, VAMP1, ATP1B4, UCP3, MC4R, WDR88, SSX4B, BBC3, INSRR, GPR83, TINAG, TTK, SELE, TEPSIN, OR4M2B,
GNG14, OR7E24, PAGE2, UGT2B4, C8A, RBSN, APOC2, USH2A, CEP97, SLCO6A1, PHF14, ERC2, MAB21L2, MRPL51, NCAPD2, TNFSF13, RMDN1, TNK1, VWF, IGFBP2, MIIP, RASIP1, KCTD18, RAB3A, CNGB3,
TCF23, RPTN, SGCB, KRT13, TRMT10B, SLITRK1, TSACC, CD46, CCDC158, MICAL1, OR8J1, LRRC69, PM20D1, KLHL10, ZNF695, SLC15A5, NDUFS4, LRTM3, SRSF9, SULT2A1, PRPF4, CDC26, BCKDHA, ATF6B, ZNF556,
AQR, RFPL4A, UTP14A, ARHGEF10, SULF2, DPH3, KCNIP1, CRISP3, MS4A6A, F2RL2, SLIT3, GFRA1, ASCC2, WDR74, GSTK1, TRIM68, LRRFIP2, ZFAND1, KCNK18, EFR3A, SCGN, OR2L5, SLC35A5, OR2Z1, CCNB3,
MOGAT2, ALG13, CCDC180, CROT, ATP12A, TAAR2, STAM, COPS2, WDR47, TSPAN3, SPATS1, RELB, PROCR, SLITRK5, POU5F1B, GRPR, ISG20, AGBL3, NADSYN1, DHCR7, RPL31, PSMC4, CNIH1, ADARB1, KRTAP4-11
